Organism: Schizosaccharomyces pombe
Source: PomBase single-locus phenotype annotations

Genes whose perturbation gives this phenotype (5):
- cdc15 (F-BAR domain protein Cdc15): cdc15-27A (amino_acid_mutation, Not assayed or wild type, microscopy) PMID:36749320; cdc15-18A (amino_acid_mutation, Not assayed or wild type, microscopy) PMID:36749320; cdc15-11A (amino_acid_mutation, Not assayed or wild type, microscopy) PMID:36749320; 5 more
- kin1 (MARK/PAR-1 kinase Kin1): kin1-as1 (amino_acid_mutation, Not assayed or wild type, microscopy) PMID:36749320
- pck1 (protein kinase C (PKC)-like Pck1): pck1-as2 (amino_acid_mutation, Not assayed or wild type, microscopy) PMID:36749320
- pom1 (DYRK family cell polarity protein kinase Pom1): pom1-as1 (amino_acid_mutation, Not assayed or wild type, microscopy) PMID:36749320
- shk1 (PAK-like kinase Shk1): shk1-as2 (amino_acid_mutation, Not assayed or wild type, microscopy) PMID:36749320

Phenotype: increased protein localization to cell cortex during mitotic interphase
A cell phenotype observed in mitotic interphase in which the localization of a protein to the cell cortex is increased.
Identifier: FYPO:0009061
Synonyms: increased protein localisation to cell cortex during mitotic interphase
Parent terms: is a increased protein localization to cell cortex during vegetative growth
